ZIK1 (zinc finger protein interacting with K protein 1)
Homo sapiens, ChEA3, ARCHS4 co-expression library

Content: the 300 genes whose expression follows the factor's most closely across public RNA-seq samples

Co-expressed genes (300):
TERF1, ZFP42, USP44, NR6A1, CRIPTO, NASP, SINHCAF, HMGB3P26, L1TD1, HELLS, SALL4, CXADR, NANOG, MSH2, SALL2, GAPDHP40, HDAC2, ZNF738, GAPDHP33, TRIM71, VRTN, PHC1, AASS, CBX5, SLC7A3,
ZIC2, MORF4L1, SNRPN, SRP9, DNMT3B, LIN28A, LDHB, ANXA11, DPPA4, NLGN4X, SEMA6A, FAM120A, POLR3G, SDF4, EIF4E, CNMD, HNRNPA1, MTF2, MINK1, LRRN1, CECR2, PRDM14, ELOVL6, HMGB3, H2AZ1,
HMGB1, VASH2, APELA, KLHL23, WNK3, ZNF43, PSIP1, MAD2L1, TMSB15A, GRINA, ABHD12B, SEPHS1, ZNF826P, CSRP2, GAPDHP24, PROS2P, IDH1, MGAT4B, ZNF93, RAB5C, RAB1B, NUCB1, ZNF286A, ENAH, CAST,
CHMP4B, SLC16A1, GINS1, ZNF121, IGF2BP1, ZNF532, SUMO2, C13orf42, EHBP1L1, TLN1, SRSF3, CAPNS1, ADD2, ZNF850, FNBP1L, PPP1R9B, INF2, GAPDHP67, BEND3, PAICS, NAE1, CENPB, ACVR2B, ZNF649, MRPL42,
ACADVL, TUBA1A, CD24, GRPEL2P2, GJC1, PIEZO1, LRP10, FDFT1, ACAT2, ZBTB7B, DNM2, SET, NREP, MYO1C, WDHD1, ACTN4, GNB2, CRIPTO3, P4HB, CA14, HHLA1, MSH6, ZIC3, FAM117B, PLP2,
CHEK1, GAPDHP52, IRAK1, INPPL1, RPS6KA4, TAOK2, AKT1, TRIM25, ILF2, ZSCAN10, ATP1A1, DNMT3A, N4BP2, TUBB, ADAM15, MYH9, MOGS, RNFT2, UBE2V2, LIN28B, MYOF, XRCC5, LAMP1, BARD1, TMED10P1,
TRIM59, DVL1, GAPDHP15, FZD3, RAN, KNOP1, BNIP3P17, SLC4A2, SKIL, JARID2, HAUS1, ZNF195, KIF1C, ZNF814, NIBAN2, STMN1, TLE5, PTBP2, PRKCSH, MMS22L, PPP6R1, PLXNB2, LASP1, RO60, OGFR,
RBPMS2, GAPDHP45, FLII, SZRD1, MAFK, GAPDHP39, TMED10P2, CLUH, ANAPC2, TCF7L1, PCNX3, MVP, CAPN2, KLHL7, GAPDHP69, MAGED4B, ELF4, GLB1L3, DCP2, ARHGDIA, S100A11, UPF1, TBC1D9B, RXRA, YARS2,
GAPDHP73, CCND2, VRK1, NPM1, GULP1, CHD7, SBNO2, ARID3B, LSM12, FBRS, FZD7, BLTP2, SUMO1, DNAJC5, NFE2L1, TMEM259, FRG1KP, BCAT1, BRD3, LRRC59, PICALM, APH1A, ZNF281, SUPT6H, TAGLN2,
KPNA2, ZNF71, FOSL2, CDH2, ZNF286B, SRSF10, GAPDHP2, ANP32E, ZIC5, PSAT1, CENPU, JADE1, ERGIC1, RAB35, SLC38A10, PAFAH1B3, NFIC, EFHD2, MFAP2, ZNF134, PRKACA, CHPF2, ZNF695, YTHDF2, ESYT2,
TUBB2B, TET1, GANAB, RRBP1, ZGRF1, G2E3, MYH10, CENPK, ITPR3, CAPN1, SOX11, DNA2, TAS2R19, SKA3, ISY1-RAB43, NOMO2, ZFP82, MLLT11, PXN, GINS2, PAFAH1B2, SKIDA1, ANKRD18CP, G3BP1, NUP35,
CERS2, SLC2A4RG, STAT6, NUDT11, GTF2E1, TRIM8, CPT1A, CAMTA2, TMEM97, WDTC1, FKBP3, TNFRSF1A, ARF3, CRMP1, BAG6, ESRRA, ETV4, POFUT3, PIMREG, MAPK1IP1L, DCAF13, PLEKHM2, TMBIM1, GAPDHP70, IL13RA1
